Set: PMC2749862__F6
Species: Homo sapiens
Database: Harmonizome dataset PFOCR Pathway Figure Associations 2024
Description: Most prominently affected gene network in response to FA in TM 93 cells (Pathway Figure Optical Character Recognition, )
Study: PMC2749862
Link: https://pfocr.wikipathways.org/figures/PMC2749862__F6.html
Set type: pathway
Association: protein-pathway associations extracted from figures in published literature
Measurement: association by literature curation

Genes (13):
- ANKRD36B (ankyrin repeat domain 36B)
- BUB3 (BUB3 mitotic checkpoint protein)
- CDCA3 (cell division cycle associated 3)
- KIF2C (kinesin family member 2C)
- LIMCH1 (LIM and calponin homology domains 1)
- MT1E (metallothionein 1E)
- MT1F (metallothionein 1F)
- MT1H (metallothionein 1H)
- MT1X (metallothionein 1X)
- OIP5 (Opa interacting protein 5)
- PIR (pirin)
- TMEM14A (transmembrane protein 14A)
- UBR7 (ubiquitin protein ligase E3 component n-recognin 7)
